Ski complex
Candida albicans SC5314, Gene Ontology annotations

A protein complex that regulates RNA degradation by the exosome complex. In Saccharomyces the complex has a heterotetrameric stoichiometry consisting of one copy each of Ski2p and Ski3 and two copies of Ski8p.

Identifier: GO:0055087
Parent terms: is a protein-containing complex; part of cytoplasm
Aspect: cellular component
Evidence codes: IBA biological aspect of ancestor

Genes annotated directly (2):
- SKI3 (SKI complex subunit tetratricopeptide repeat protein): part of, IBA
- SKI2 (SKI complex RNA helicase subunit): part of, IBA
